Organism: Mus musculus
Source: miEAA, miRTarBase mature

microRNAs (2):
- mmu-miR-19b-3p
- mmu-miR-301b-3p

microRNA set: Stim2
